Organism: Homo sapiens
Source: miEAA, GO Annotations indirect mature

microRNAs (54):
hsa-miR-101-3p, hsa-miR-1247-3p, hsa-miR-125a-3p, hsa-miR-1470, hsa-miR-151a-5p, hsa-miR-181a-5p, hsa-miR-181b-5p, hsa-miR-181c-5p, hsa-miR-181d-5p, hsa-miR-186-5p, hsa-miR-1976, hsa-miR-215-3p, hsa-miR-218-5p, hsa-miR-3123, hsa-miR-3137, hsa-miR-331-3p, hsa-miR-335-5p, hsa-miR-369-3p, hsa-miR-371a-5p, hsa-miR-371b-5p, hsa-miR-372-5p, hsa-miR-373-5p, hsa-miR-374c-3p, hsa-miR-374c-5p, hsa-miR-378a-5p,
hsa-miR-3925-5p, hsa-miR-3934-5p, hsa-miR-3976, hsa-miR-4262, hsa-miR-4279, hsa-miR-4282, hsa-miR-4469, hsa-miR-4662a-3p, hsa-miR-4667-3p, hsa-miR-4722-3p, hsa-miR-4738-3p, hsa-miR-484, hsa-miR-498-5p, hsa-miR-510-5p, hsa-miR-5193, hsa-miR-616-5p, hsa-miR-655-3p, hsa-miR-6727-3p, hsa-miR-6747-3p, hsa-miR-6749-3p, hsa-miR-6777-3p, hsa-miR-6778-3p, hsa-miR-6790-3p, hsa-miR-6801-3p, hsa-miR-6810-3p,
hsa-miR-6821-3p, hsa-miR-764, hsa-miR-769-5p, hsa-miR-99a-5p

microRNA set: formin-nucleated actin cable assembly (GO:0070649)
